# MED17

Organism: Homo sapiens
Source: Harmonizome dataset NURSA Protein-Protein Interactions
Set type: interacting protein
Association: protein-protein associations by co-occurrence of proteins in complexes recovered using IP-MS
Measurement: protein complex by immuno-precipitation followed by mass spectrometry

mediator complex subunit 17. The activation of gene transcription is a multistep process that is triggered by factors that recognize transcriptional enhancer sites in DNA. These factors work with co-activators to direct transcriptional initiation by the RNA polymerase II apparatus. The protein encoded by this gene is a subunit of the CRSP (cofactor required for SP1 activation) complex, which, along with TFIID, is required for efficient activation by SP1. This protein is also a component of other multisubunit complexes e.g. thyroid hormone receptor-(TR-) associated proteins which interact with TR and facilitate TR function on DNA templates in conjunction with initiation factors and cofactors. [provided by RefSeq, Jul 2008] (NCBI Entrez Gene Database, 9440)

Genes (17):
- MED24 (mediator complex subunit 24)
- MED1 (mediator complex subunit 1)
- MED23 (mediator complex subunit 23)
- MED20 (mediator complex subunit 20)
- MED4 (mediator complex subunit 4)
- MED30 (mediator complex subunit 30)
- SHCBP1 (SHC binding and spindle associated 1)
- MED14 (mediator complex subunit 14)
- MED27 (mediator complex subunit 27)
- ZSWIM8 (zinc finger SWIM-type containing 8)
- MED16 (mediator complex subunit 16)
- MED8 (mediator complex subunit 8)
- MAPRE3 (microtubule associated protein RP/EB family member 3)
- RBM12 (RNA binding motif protein 12)
- PRG4 (proteoglycan 4)
- MED12 (mediator complex subunit 12)
- MED13 (mediator complex subunit 13)

Link: http://www.ncbi.nlm.nih.gov/gene/9440
